# pore

Organism: Homo sapiens
Source: Harmonizome dataset GeneRIF Biological Term Annotations
Set type: biological term
Association: gene-biological term associations from literature-supported statements describing functions of genes
Measurement: association by literature curation

Any small opening in a membrane that allows the passage of gases and/or liquids. (Gene Ontology, GO_0046930)

Genes (184):
AAAS, ABCC8, ABL1, AHCTF1, ANTXR1, ANTXR2, APP, AQP1, AQP3, AQP5, ASPA, BAD, BAX, BCL2, BICD2, BMP7, CACNA1C, CACNA1S, CAMP, CCL5, CD63, CD9, CDK1, CDK2, CENPF,
CETN2, CFTR, CKMT1A, CKMT1B, CLCA1, CLCN1, CLCN2, CLDN10, CLDN2, CNGA2, CNGB3, CTNNB1, DEFA1, DNM1, DNM1L, EGFR, EIF4E, ERBB2, ERG, FGA, FGF2, FKBP1B, FTMT, GJA3, GJB2,
GLRA1, GNAI2, GRIA1, GSTM2, HCN4, HIF1A, HTR3A, HTT, INTS13, KCNA1, KCNA2, KCNA5, KCNAB1, KCNE1, KCNE2, KCNH1, KCNH2, KCNJ1, KCNJ11, KCNJ2, KCNJ5, KCNK3, KCNK4, KCNK9, KCNN4,
KCNQ1, KCNQ2, KCNQ3, KCNQ4, KCNT2, KCNV2, KIF5B, KPNB1, KRAS, LMNA, MAD1L1, MAD2L1, MAL, MCOLN1, MCOLN3, MTOR, MYO1C, NDC1, NEWENTRY, NPAP1, NPC2, NRG1, NUP107, NUP133, NUP153,
NUP155, NUP160, NUP205, NUP210, NUP214, NUP35, NUP62, NUP88, NUP93, NUP98, NUTF2, NXF1, OPA1, ORAI1, P2RX4, P2RX7, PACSIN3, PANX1, PDPK1, PDYN, PKD2, PNPT1, POM121, POMZP3, PPID,
PSEN1, PSENEN, PTPN6, RAF1, RAN, RANBP2, RAPGEF3, RCAN1, REG3A, RYR2, SCAMP2, SCN1A, SCN4A, SCN5A, SENP2, SIRT4, SLC1A2, SLC1A3, SLC1A6, SLC25A4, SLC2A1, SLC31A1, SLC40A1, SLC6A4, SMDT1,
SNCA, SNUPN, SOD1, SRC, STRA6, STX1A, STXBP1, SUMO1, SUN1, TCF7L2, TIMM10, TIMM9, TMBIM6, TNF, TP53, TPR, TRPA1, TRPC1, TRPM2, TRPM3, TRPM5, TRPM6, TRPM7, TRPM8, TRPV1,
TRPV4, TSPO, UBE2I, UCN2, VCP, VDAC1, VDR, WRNIP1, XPO1
